Phenotype: Decreased plasmablast proportion
Species: Homo sapiens
Database: Human Phenotype Ontology gene annotations
Description: Abnormal decrease of plasmablasts, commonly characterized as CD27+CD38hi and sometimes additionally as IgMlowCD24-, measured as percentage of total B cells in the blood, compared to a reference range for a given sex and age-group.
Identifier: HP:0032129
Parent terms: is a Abnormal plasmablast proportion

Genes with this phenotype in their diseases (1):
- IKZF2 (IKAROS family zinc finger 2): immunodysregulation with variable immunodeficiency and autoimmunity (OMIM:621233, 1/2)
